Organism: Homo sapiens
Source: Enrichr library Rummagene signatures
Set type: gene sets mined from supplementary tables of open-access papers
Resource: https://rummagene.com/

Labelled down (290):
YWHAG, SLU7, CTTNBP2NL, DNASE1L3, CPA5, LDLRAP1, RASSF6, GPR150, CHP2, ARB2A, IDUA, FYB1, BEST1, POU2F2, BHLHE40, EPHA7, CDC42SE1, HTR6, NPPC, FIGLA, GPATCH3, GPR37L1, TMEM50A, NR4A1, DNM3,
SLC29A3, SLC25A36, KRT73, CYP2F1, SMC1B, RELB, LANCL3, AP1M2, CAMKV, KHDRBS2, OPLAH, BCS1L, IBSP, OGDH, SIX2, NBR1, TRIOBP, UHRF1, EGR1, YTHDF2, MED29, IER2, CDC40, ROM1, ATP6AP1,
VCL, GEM, CAP2, HS3ST6, TNXA, CABS1, NMNAT2, CEACAM20, BPIFB2, JPH4, KCTD10, TRAF7, PHLDA1, CNIH3, OTX2, EGR2, TBX4, KCNQ3, DUSP5, EMC8, EXOSC8, JUN, DUSP1, FGD5, INPP5B,
FOS, BMP10, MAFF, HYCC1, CD14, HHIP, ARAP3, TCF15, RPS25, IMMP2L, GABRR2, KDM4E, ZFP57, RPUSD4, SPRR1A, THBS1, DNAI2, HDAC2, RRAGC, TINAG, PRR29, PRF1, MAGEL2, ADAD2, CYP26A1,
KLF2, THOC1, P4HTM, RSPH14, CBX5, RPS21, PARK7, RASA3, PER1, HEPACAM2, METAP1, HOXD10, BTG2, FXYD1, SCGB1A1, LRFN5, SOX18, BCL2L10, NFKBIZ, BAZ1B, ALPP, TTI2, ISOC1, RGS1, ANKRD13C,
NEK6, TRIB1, TNFAIP3, RGMA, FXYD7, PDP2, SOCS3, PKMYT1, SYT10, MRPL37, FOSB, PLEKHA4, ASL, DNAH9, FGF4, GPR183, ZFP82, TKFC, RGR, CCL24, HOXB6, DNAJB13, NFKBIA, PNMA2, NEB,
BMP8A, PPIL6, TIMM17B, RIBC2, LAMC2, GLT6D1, HIC1, SOX15, TM2D2, CDC37, LIPC, CCL4L2, STXBP5L, CXCL2, CDC50B, LRRC73, HCRTR2, RASD1, FBP2, NLRP3, CTU1, CBY3, RRAD, KIF14, SCARB1,
SLC25A28, FASTKD4, BMP8B, SLIT1, SPINT4, MAPK15, DAP3, CXCL1, ARFGAP1, ZNF219, CPEB1, POLR3B, EEF1A1, CALHM5, CCL3L1, GABPA, CCL3, PTGS2, DUSP8, TNFRSF12A, BPIFB3, KDM4D, LDOC1, PALM2AKAP2, KLF6,
SERTAD4, CDKL4, MRO, ITPRIPL1, BRK1, STT3A, PIGQ, CXCL3, KDM4F, IGFBP5, IL1B, ISCU, EEF1A1P5, PAQR4, RUSC2, PATZ1, DUSP16, GNL3, ERAS, IER3, HADHB, PIP5KL1, NUTF2, TMEM190, RINT1,
ZFP36, CLTB, REL, NRL, TBX6, MPHOSPH10, RPRML, CXCL10, ALPG, TNXB, TP53INP2, TULP2, CYP2F2P, SUMO1, NSFL1C, RHOV, KNTC1, GRIK5, IL1R2, ATP2B4, CCL3L3, CCL4, SERPINA11, DNAJC28, CSRNP1,
KLHL14, HECTD2, SACK1F, SLC19A2, PTDSS1, GRHL3, RASGEF1B, PPM1B, CCL4L1, CPZ, BCL2L15, FBLN2, METRN, RASSF7, HS3ST1, SUB1, DDX28, ARG2, EIF2B3, CCL18, TET3, USP26, HSPA5, ABHD16B, EGR3,
CLTRN, OR10AD1, ALPI, BRD8, RAPGEF5, PPP1R15A, ATF3, IGSF10, PDHX, NR4A3, PLA2G2C, SMIM22, ASRGL1, IRX6, SEPHS2

Gene list: PMC9301135-DataSheet1.xlsx-down Genes After TF pertrubatio-Unnamed 2
Study: PMC9301135
